Organism: Homo sapiens
Source: GenCC gene-disease validity submissions

Genes (1):
- NTNG2 (netrin G2): moderate (autosomal recessive, Ambry Genetics); strong (autosomal recessive, Labcorp Genetics (formerly Invitae)) PMID:31372774 PMID:31668703; strong (autosomal recessive, PanelApp Australia) PMID:31668703; definitive (autosomal recessive, G2P) PMID:31372774 PMID:31668703

Disease: neurodevelopmental disorder with behavioral abnormalities, absent speech, and hypotonia
Identifier: MONDO:0032878
